Organism: Mus musculus
Source: miEAA, miRTarBase mature

microRNAs (10):
mmu-miR-1195, mmu-miR-298-5p, mmu-miR-3082-5p, mmu-miR-3089-5p, mmu-miR-3474, mmu-miR-665-3p, mmu-miR-709, mmu-miR-759, mmu-miR-804, mmu-miR-876-5p

microRNA set: Tapbp
